Melanotic Medulloblastoma
Homo sapiens, Harmonizome dataset DisGeNET Gene-Disease Associations

Link: https://www.disgenet.org/browser/0/1/0/C1275668
Set type: disease
Association: gene-disease associations curated from genetic association studies
Measurement: genetic association by data aggregation from genome-wide association and other genetic association studies

Genes (43):
- ERBB2 (erb-b2 receptor tyrosine kinase 2)
- CDK6 (cyclin dependent kinase 6)
- S100A10 (S100 calcium binding protein A10)
- MPL (MPL proto-oncogene, thrombopoietin receptor)
- KAT6A (lysine acetyltransferase 6A)
- PTCH1 (patched 1)
- KDM4C (lysine demethylase 4C)
- SUFU (SUFU negative regulator of hedgehog signaling)
- EHMT1 (euchromatic histone lysine methyltransferase 1)
- MYCN (MYCN proto-oncogene, bHLH transcription factor)
- S100A4 (S100 calcium binding protein A4)
- DNMT1 (DNA methyltransferase 1)
- HIC1 (HIC ZBTB transcriptional repressor 1)
- MYCL (MYCL proto-oncogene, bHLH transcription factor)
- BRD3 (bromodomain containing 3)
- SKP2 (S-phase kinase associated protein 2)
- BRD2 (bromodomain containing 2)
- FLI1 (Fli-1 proto-oncogene, ETS transcription factor)
- APC (APC regulator of Wnt signaling pathway)
- L3MBTL2 (L3MBTL histone methyl-lysine binding protein 2)
- BRCA2 (BRCA2 DNA repair associated)
- PDGFRA (platelet derived growth factor receptor alpha)
- SMYD4 (SET and MYND domain containing 4)
- ATOH1 (atonal bHLH transcription factor 1)
- BRD4 (bromodomain containing 4)
- CCNE1 (cyclin E1)
- STAT3 (signal transducer and activator of transcription 3)
- L3MBTL3 (L3MBTL histone methyl-lysine binding protein 3)
- SCML2 (Scm polycomb group protein like 2)
- STRADA (STE20 related adaptor alpha)
- PRAME (PRAME nuclear receptor transcriptional regulator)
- IRS2 (insulin receptor substrate 2)
- CTNNB1 (catenin beta 1)
- SCG5 (secretogranin V)
- OTX2 (orthodenticle homeobox 2)
- MYC (MYC proto-oncogene, bHLH transcription factor)
- KDM4B (lysine demethylase 4B)
- ESR2 (estrogen receptor 2)
- RASSF1 (Ras association domain family member 1)
- S100A6 (S100 calcium binding protein A6)
- PTCH2 (patched 2)
- VAV1 (vav guanine nucleotide exchange factor 1)
- PIK3CG (phosphatidylinositol-4,5-bisphosphate 3-kinase catalytic subunit gamma)
